# visual perception

Organism: Macaca mulatta
Source: Gene Ontology annotations
Aspect: biological process
Evidence codes: IBA biological aspect of ancestor; IEA electronic annotation

The series of events required for an organism to receive a visual stimulus, convert it to a molecular signal, and recognize and characterize the signal. Visual stimuli are detected in the form of photons and are processed to form an image.

Genes annotated directly (1):
- CRYGC (crystallin, gamma C): involved in, IEA; IBA

Genes annotated directly: involved in, IEA (48):
- CNGB3 (cyclic nucleotide gated channel subunit beta 3)
- A0A1D5QH92
- RDH11 (retinol dehydrogenase 11)
- GPR179 (G protein-coupled receptor 179)
- OPA3 (outer mitochondrial membrane lipid metabolism regulator OPA3)
- OPN4 (opsin 4)
- RRH (retinal pigment epithelium-derived rhodopsin homolog)
- OPA1 (OPA1 mitochondrial dynamin like GTPase)
- PDE6G (phosphodiesterase 6G)
- GNAT2 (G protein subunit alpha transducin 2)
- PDE6H (phosphodiesterase 6H)
- COL2A1 (collagen type II alpha 1 chain)
- SLC4A10 (solute carrier family 4 member 10)
- GUCY2D (guanylate cyclase 2D, retinal)
- PRPH2 (peripherin 2)
- ZNF319 (zinc finger protein 319)
- NYX (nyctalopin)
- PDE6A (phosphodiesterase 6A)
- COL1A1 (collagen type I alpha 1 chain)
- WFS1 (wolframin ER transmembrane glycoprotein)
- RGR (retinal G protein coupled receptor)
- MYO7A (myosin VIIA)
- OPN1SW (opsin 1, short wave sensitive)
- CNGA1 (cyclic nucleotide gated channel subunit alpha 1)
- GUCA1C (guanylate cyclase activator 1C)
- TRPM1 (transient receptor potential cation channel subfamily M member 1)
- OPN1LW (opsin 1, long wave sensitive)
- ROM1 (retinal outer segment membrane protein 1)
- IMPG1 (interphotoreceptor matrix proteoglycan 1)
- TH (tyrosine hydroxylase)
- RS1 (retinoschisin 1)
- CNGA3 (cyclic nucleotide gated channel subunit alpha 3)
- RHO (rhodopsin)
- IMPG2 (interphotoreceptor matrix proteoglycan 2)
- CACNA1F (calcium voltage-gated channel subunit alpha1 F)
- SLC24A1 (solute carrier family 24 member 1)
- COL11A1 (collagen type XI alpha 1 chain)
- GJA3 (gap junction protein alpha 3)
- RD3 (RD3 regulator of GUCY2D)
- KCNK9 (potassium two pore domain channel subfamily K member 9)
- OPN5 (opsin 5)
- GNAT1 (G protein subunit alpha transducin 1)
- BBS2 (Bardet-Biedl syndrome 2)
- ATF6 (activating transcription factor 6)
- ABCA4 (ATP binding cassette subfamily A member 4)
- PDE6B (phosphodiesterase 6B)
- OPN1MW (opsin 1, medium wave sensitive)
- CRYAA (crystallin alpha A)

Genes annotated directly: involved in, IBA (21):
- A0A5F8AJB8
- ADGRV1 (adhesion G protein-coupled receptor V1)
- ARL6 (ARF like GTPase 6)
- CABP1 (calcium binding protein 1)
- CABP2 (calcium binding protein 2)
- CRYBA1 (crystallin beta A1)
- CRYBA2 (crystallin beta A2)
- CRYBB1 (crystallin beta B1)
- CRYBB2 (crystallin beta B2)
- CRYBB3 (crystallin beta B3)
- CRYGA (crystallin gamma A)
- CRYGB (crystallin gamma B)
- CRYGN (crystallin gamma N)
- CRYGS (crystallin gamma S)
- GPATCH11 (G-patch domain containing 11)
- GUCY2F (guanylate cyclase 2F, retinal)
- LOC114669927 (X-linked retinitis pigmentosa GTPase regulator)
- LOC711450 (gamma-crystallin D-like)
- NXNL2 (nucleoredoxin like 2)
- PCDH15 (protocadherin related 15)
- RPGR (retinitis pigmentosa GTPase regulator)

Genes annotated directly: involved in, IBA; IEA (7):
CRYBA4, GUCA1A, GUCA1B, RDH12, CABP4, CRYGD, PDE6C

Further genes annotated to more specific terms (9):
GRM6, ATP8A2, GNAT3, CACNA2D4, PRCD, RPE65, TULP1, RGS9BP, CCDC66

Identifier: GO:0007601
Synonyms: sense of sight; sensory visual perception; vision
Parent terms: is a sensory perception of light stimulus
Child terms with annotated genes: detection of light stimulus involved in visual perception (15)
